GOBP_NEGATIVE_REGULATION_OF_PHAGOCYTOSIS
Homo sapiens, MSigDB 2026.2.Hs, GO biological process

negative regulation of phagocytosis

Exact source: GO:0050765

Members (19):
- ADIPOQ (adiponectin, C1Q and collagen domain containing)
- APPL1 (adaptor protein, phosphotyrosine interacting with PH domain and leucine zipper 1)
- CD300A (CD300a molecule)
- CD300LF (CD300 molecule like family member f)
- CD47 (CD47 molecule)
- CSK (C-terminal Src kinase)
- DYSF (dysferlin)
- FCGR2B (Fc gamma receptor IIb)
- HMGB1 (high mobility group box 1)
- MIR181B1 (microRNA 181b-1)
- PIP4P2 (phosphatidylinositol-4,5-bisphosphate 4-phosphatase 2)
- PLSCR1 (phospholipid scramblase 1)
- PRTN3 (proteinase 3)
- RACK1 (receptor for activated C kinase 1)
- SIRPA (signal regulatory protein alpha)
- SNX3 (sorting nexin 3)
- SYT11 (synaptotagmin 11)
- TGFB1 (transforming growth factor beta 1)
- TLR2 (toll like receptor 2)
